cellular response to UV
Aspergillus nidulans FGSC A4, Gene Ontology annotations

Any process that results in a change in state or activity of a cell (in terms of movement, secretion, enzyme production, gene expression, etc.) as a result of an ultraviolet radiation (UV light) stimulus. Ultraviolet radiation is electromagnetic radiation with a wavelength in the range of 10 to 380 nanometers.

Identifier: GO:0034644
Synonyms: cellular response to ultraviolet light stimulus; cellular response to ultraviolet radiation stimulus; cellular response to UV light stimulus; cellular response to UV radiation stimulus
Parent terms: is a response to UV; is a cellular response to light stimulus
Child terms with annotated genes: UV-damage excision repair (9); cellular response to UV-A (1)
Aspect: biological process
Evidence codes: IEA electronic annotation; IMP mutant phenotype

Genes annotated directly (2):
- atrA (protein kinase MEC1): acts upstream of or within, IMP PMID:18495868
- ANIA_04272 (DNA repair protein RAD16): involved in, IEA

Further genes annotated to more specific terms (10):
ANIA_00387, ANIA_00604, ANIA_02969, ANIA_04331, ANIA_06300, ANIA_06303, ANIA_06517, ANIA_07308, ANIA_07325, rad14
